Polyneuropathies
Homo sapiens, Harmonizome dataset CTD Gene-Disease Associations

Link: http://ctdbase.org/detail.go?type=disease&acc=MESH:D011115
Set type: disease
Association: gene-disease associations by manual literature curation
Measurement: association by literature curation

Genes (211):
EPO, PNPLA6, SCP2, BAX, CASP3, CAT, BCL2, TNF, CYP3A4, ABCB1, IL6, TP53, CDKN1A, CASP9, BCL2L1, ACHE, IL1B, JUN, FAS, SOD2, HMOX1, NOS2, TGFB1, PTGS2, GSTP1,
BCHE, CCL2, CASP8, IFNG, ABCC2, GSR, PARP1, ABCC1, CAPN1, RELA, IL2, FDFT1, TNFSF10, F2, ICAM1, PLAT, NQO1, NFKBIA, MCL1, GSK3B, SOD1, ALDH1A1, MAPK1, IGF1, DDIT3,
FOS, NR1I2, POR, VEGFA, CXCL8, IL4, MMP2, TYMS, VCAM1, ABCA1, MMP9, LDLR, ALB, CYCS, PPARG, GCLC, NFKB1, STAT3, ABCC3, MYC, NEFL, VIM, BECN1, MPO, F3,
TIMP1, CCND1, ABCG2, MAP1LC3B, CYP2E1, EGFR, ACTA2, IGFBP5, PRL, MAPK3, TYMP, RB1, GSTM1, AKT1, PCNA, COL6A2, SERPINE1, CYP1A2, THBS1, EGR1, H2AX, PON1, FASLG, BIRC5, CYP1A1,
NFE2L2, ODC1, S100A4, DUSP1, MDM2, NOS3, GADD45A, BTG2, C3, NRP1, CD44, LHB, CXCL10, DPYD, DUSP10, IL23A, MAPK8, MMP3, A2M, TNFRSF10B, CTSL, ABCC4, CYP2C8, APP, ABCB11,
ATF3, CSF2, S100A9, MAPK14, IL10, S100A8, FSHB, CCL5, BBC3, FBXO32, PTEN, G6PD, BAD, CXCL1, CYP3A5, GJA1, TFAP2A, CLU, HRAS, CASP7, PPP1R15A, CEBPB, XIAP, PMP22, SELE,
NR3C1, FASN, DHCR24, ERBB2, CTSB, LCN2, COL1A1, CPT1A, NEFH, UCP2, CYP2B6, COL1A2, HMGCR, CALB1, CP, CD86, MCAM, TAGLN, MT1A, ABCB4, IGFBP3, EDN1, CYP2C9, CREB1, GPX1,
ATF5, POMC, CYP3A7, SDC2, VCAN, PPARA, CALR, CYP19A1, RGS2, RHOA, CYBA, APOE, RAC1, STAT1, XDH, FGF2, BCL2L11, ANXA4, CFLAR, COX6A1, RRM2, ASS1, KCNH2, ANXA1, STAR,
GPX3, HSPA1B, HSPA5, PKP2, PLPP3, EIF4EBP1, SOCS3, PSIP1, PCOLCE, SOCS2, SGK1
